GO term: negative regulation of hemocyte proliferation
Species: Drosophila melanogaster
Database: Gene Ontology annotations
Description: Any process that stops, prevents or reduces the rate or extent of hemocyte proliferation. Hemocytes are blood cells associated with a hemocoel (the cavity containing most of the major organs of the arthropod body) which are involved in defense and clotting of hemolymph, but not involved in transport of oxygen. An example of this is found in Drosophila melanogaster.
Identifier: GO:0035207
Synonyms: down regulation of hemocyte proliferation; down-regulation of hemocyte proliferation; downregulation of hemocyte proliferation; negative regulation of arthropod blood cell proliferation
Parent terms: is a negative regulation of immune system process; is a negative regulation of cell population proliferation; is a regulation of hemocyte proliferation
Regulates: negatively regulates hemocyte proliferation
Aspect: biological process
Evidence codes: IGI genetic interaction; IMP mutant phenotype; TAS traceable author statement

Genes annotated directly (7):
- lwr (lesswright): involved in, IMP PMID:15882582; IMP PMID:16248995
- heix (heixuedian): involved in, IMP PMID:25530181
- dom (domino): involved in, TAS PMID:14602069
- CSN5 (COP9 signalosome subunit 5): involved in, IMP PMID:17295838
- pxb (pxb): involved in, IGI with hop PMID:20168330
- mfas (midline fasciclin): involved in, IGI with hop PMID:20168330
- CG10764 (uncharacterized protein): involved in, IGI with hop PMID:20168330
